# CEP85

Organism: Homo sapiens
Source: miEAA, NPInter mature

microRNAs (3):
- hsa-miR-409-5p
- hsa-miR-25-3p
- hsa-miR-613
